# microtubule plus end polymerase activity

Organism: Xenopus tropicalis
Source: Gene Ontology annotations
Aspect: molecular function
Evidence codes: IBA biological aspect of ancestor; IEA electronic annotation

Catalysis of the transfer of tubulin dimers to the plus end of a microtubule. The reaction is reversible depending on the availability of dimers.

Genes annotated directly (1):
- ckap5 (cytoskeleton associated protein 5): enables, IEA; IBA

Identifier: GO:0061863
Parent terms: is a transferase activity; is a catalytic activity, acting on a protein
